VB neuron
Caenorhabditis elegans, WormBase anatomy annotations

Neuron class of eleven motoneurons, distributed along the ventral cord, which innervate ventral body muscles.

Identifier: WBbt:0005336
Parent terms: is a motor neuron; is a cholinergic neuron
Child terms with annotated genes: VB11 (312); VB10 (312); VB9 (417); VB8 (417); VB7 (418); VB6 (417); VB5 (419); VB4 (419); VB3 (426); VB2 (600); VB1 (737)
Further genes annotated only to more specific terms: 1032

Genes expressed here (36):
- lin-29 (C2H2-type domain-containing protein;Zinc finger transcription factor lin-29): partial, WBPaper00055982
- acr-2 (Acetylcholine receptor subunit beta-type acr-2): WBPaper00035548; WBPaper00037700; WBPaper00042164
- unc-9 (Innexin;Innexin unc-9): WBPaper00034741
- F08G12.1 (Rab-like protein 6): WBPaper00031532
- unc-17 (Vesicular acetylcholine transporter unc-17)
- srab-4 (Serpentine Receptor, class AB (Class A-like)): WBPaper00024667
- lgc-35 (Gamma-aminobutyric acid receptor subunit beta): WBPaper00046442
- acr-5 (Acetylcholine receptor subunit alpha-type acr-5): WBPaper00003757
- twk-7 (TWiK family of potassium channels protein 7): WBPaper00049960
- inx-12 (Innexin-12): WBPaper00034741
- plr-1 (putative E3 ubiquitin-protein ligase plr-1): WBPaper00046126
- unc-8 (Degenerin unc-8): WBPaper00002646
- unc-7 (Innexin;Innexin unc-7): WBPaper00033138
- tba-1 (Tubulin alpha chain): WBPaper00002176
- bnc-1 (Basonuclin zinc finger protein homolog): WBPaper00050590
- srx-3 (7TM GPCR serpentine receptor class x (Srx) domain-containing protein): WBPaper00053510
- dbl-1 (Protein dbl-1): WBPaper00003454
- npr-22 (Neuropeptide receptor 22): partial, WBPaper00052980
- crim-1 (Cysteine-rich motor neuron 1 protein;Cysteine-rich motor neuron 1 protein-like): WBPaper00031016
- acr-14 (AcetylCholine Receptor): WBPaper00025141; WBPaper00030839 | uncertain, WBPaper00050949
- fmi-1 (Cadherin EGF LAG seven-pass G-type receptor fmi-1): WBPaper00040906
- unc-32 (V-type proton ATPase 116 kDa subunit a 1): WBPaper00004601
- wrk-1 (Ig-like domain-containing protein): uncertain
- syg-1 (Ig-like domain-containing protein;Synaptogenesis protein syg-1): WBPaper00030839; WBPaper00033047
- acr-12 (AcetylCholine Receptor): WBPaper00042180
- nssp-84 (neuronal small secreted protein): WBPaper00031532
- unc-40 (Netrin receptor unc-40): WBPaper00002571
- inx-3 (Innexin-3): WBPaper00034741
- glr-4 (GLutamate Receptor family (AMPA)): WBPaper00046717
- oig-1 (Immunoglobulin domain-containing protein oig-1): uncertain
- rig-6 (Contactin rig-6): WBPaper00033047
- del-1 (Amiloride-sensitive sodium channel subunit alpha;Degenerin del-1): WBPaper00050214
- egl-44 (TEA domain-containing protein;Transcription enhancer factor-like protein egl-44): partial, WBPaper00055360
- unc-3 (Transcription factor unc-3): WBPaper00003083; WBPaper00032217
- unc-63 (Acetylcholine receptor subunit alpha-type unc-63): WBPaper00024530
- efl-3 (Transcription factor efl-3): WBPaper00038399

Genes expressed here: WBPaper00050266 (4):
gab-1, lgc-36, lgc-37, lgc-38

Genes expressed here: WBPaper00025141; WBPaper00030839 (6):
- F55C12.4 (uncharacterized protein)
- nanp-1 (Phosphoglycolate phosphatase)
- rpy-1 (43 kDa receptor-associated protein of the synapse homolog)
- tig-2 (TGF-beta family profile domain-containing protein)
- trp-1 (Transient receptor ion channel domain-containing protein;Transient-receptor-potential-like protein)
- unc-77 (Sodium leak channel NALCN)

Genes expressed here: WBPaper00030839 (7):
acr-15, nlp-21, acc-4, mec-12, gpr-158, lgc-46, sto-4
